Organism: Homo sapiens
Source: Harmonizome dataset COMPARTMENTS Text-mining Protein Localization Evidence Scores
Set type: cellular component
Association: protein-cellular component associations from automated text-mining of biomedical literature
Measurement: association by text-mining

Genes (285):
APOB, LPL, APOE, LPA, APOC3, COG2, APOA1, CETP, INS, LCAT, APOA2, MTTP, MYDGF, LDLR, LIPC, APOC2, ALB, VLDLR, PLTP, APOC1, HMGCR, CYP7A1, APOA5, USF1, CRP,
SCARB1, SREBF1, CSN1S1, DGAT2, FASN, ABCA1, TGM4, CHD1L, LEP, PPARA, SCD, PON1, ANGPTL3, GCG, DGAT1, APOD, GOT2, F7, LIPG, SERPINE1, GPIHBP1, APOF, SHBG, CES1, SREBF2,
ANGPTL4, ABCG5, HCAR2, COG1, PEMT, PPARG, GOT1, SOAT1, TGFA, SOD2, MANF, CD36, CEL, TTPA, PCSK9, ABCG8, LIPE, APOBR, PNLIP, ALPG, ALPL, ALPP, SDC2, SOAT2, GPX4,
GPX5, PLG, SCARB2, PNPLA3, PLA2G7, CIDEB, GPX1, APOA4, FABP2, GGT1, CAT, NPC1L1, PCYOX1, ABCG1, AADAC, LRP8, HMGA2, IGLV5-48, RETN, ACSS2, F3, CYP27A1, IRF6, ACLY, PCSK7,
LPIN2, SAA1, SERPINC1, IL6, SCARF1, TNF, RBP4, MLXIPL, LRP2, CES3, PLIN2, PLA2G1B, PLAT, G6PD, TFPI, DLL1, LTF, PNPLA2, HBA2, VCAM1, INSR, NR1H4, HBA1, LPIN1, ACE,
F2, FDFT1, FOXO1, SAA2, CP, PLA2G12B, LYPLA1, TTR, APOH, GSR, SLC27A1, SUGP1, FADS1, GLT8D2, SRR, PON2, PIK3C2A, IGF1, TF, CTSC, SDR39U1, CPT1A, SAA4, FADS2, APOM,
NR1H3, IRS1, CCDC92, LPIN3, APOC4, MTHFR, ELP1, HP, PPBP, CCL2, MGAM, GET4, HPR, PTH, SORL1, SERPINA12, SLC10A2, PROS1, ICAM1, ALLC, ACACA, LMF1, FGF21, CBY1, GGT2P,
RELN, LRP1B, APOO, SDC1, GLP1R, PTPN1, ZNF664, TRIB1, UGT2B4, LDLRAP1, B4GALNT2, APOL1, PON3, SULF2, TMT1B, SPTLC3, CD44, STARD8, GPBAR1, AKT1, LRP10, IRS2, REN, TM6SF2, IL1B,
STAP2, CROT, SAR1B, SERPINA6, G6PC1, IFNL3, C3, SORT1, LTB4R, ADH7, F9, PPARD, P4HB, AMY2A, POMC, PCSK5, ACACB, FABP4, SELE, TSC22D4, NDST1, TCHH, HMGCS1, LSR, VAT1,
F12, GCK, CER1, CSTB, ZNHIT1, THADA, HNF4A, TXNL4B, STX8, SPINK5, GSTA3, NOS3, GSTA2, YRDC, GSTA4, CD5, GSTA1, A1CF, DAND5, PRKAA1, DHRS7, BHMT, LEPR, GPX3, ACSL1,
NR0B2, DNAH10, ACSL3, TNFSF14, TGM5, REPIN1, ABCB4, MLX, CD81, GIP, SPTLC1, PSAT1, JMJD1C, SLC35B2, PRSS30P, BTNL2, INSM2, SLC43A2, WFDC2, FBXO44, DMBX1, GMPR, PXDN, SBF2, PCCB,
HES6, SPAG11A, MALL, MXD4, BLOC1S4, SPAG11B, CITED2, CXCL14, CYP21A2, ADH1B

Set: triglyceride-rich lipoprotein particle
A plasma lipoprotein particle that has a hydrophobic core enriched in triglycerides surrounded by an amphipathic monolayer of phospholipids, cholesterol and apolipoproteins. Triglyceride-rich lipoproteinparticles transport lipids, which are non-covalently associated with the particles, in the blood. (Gene Ontology, GO_0034385)
